Relations of Homo sapiens PPM1D in MSigDB transcription factor motif sets, through Pathway Commons

PPM1D has its expression controlled by E2F1; E2F4; EGR1; EGR2; EGR3; FOXF2; FOXJ2; FOXO4; FOXQ1; GATA1; HSF1; IRF1; MEIS1; NF1; NRF1; PAX4; PBX1; RB1; SOX5; SP1; SRY; TFDP1; TFDP2; TP53 [PMID 15016801, 17982676, 22100608, 36634904]; ZBTB14.